oviduct development (GO:0060066)
Mus musculus, miEAA, GO Annotations indirect mature

microRNAs (18):
mmu-miR-149-5p, mmu-miR-185-5p, mmu-miR-200a-3p, mmu-miR-203-5p, mmu-miR-30e-5p, mmu-miR-324-3p, mmu-miR-434-3p, mmu-miR-448-3p, mmu-miR-511-3p, mmu-miR-669h-3p, mmu-miR-669i, mmu-miR-669j, mmu-miR-669k-3p, mmu-miR-675-3p, mmu-miR-680, mmu-miR-690, mmu-miR-758-3p, mmu-miR-9-5p
